Gene list: Fever
Species: Homo sapiens
Database: Enrichr library MAGMA Drugs and Diseases
Set type: genes mapped to variants associated with a trait
Resource: https://github.com/nybell/drugsets/tree/main/DATA/GENESETS

Genes (88):
- ACE (angiotensin I converting enzyme)
- ADORA1 (adenosine A1 receptor)
- AFP (alpha fetoprotein)
- AGT (angiotensinogen)
- AKR1C1 (aldo-keto reductase family 1 member C1)
- ASIC3 (acid sensing ion channel subunit 3)
- B4GALT2 (beta-1,4-galactosyltransferase 2)
- CEP68 (centrosomal protein 68)
- CHIA (chitinase acidic)
- COL18A1 (collagen type XVIII alpha 1 chain)
- COL26A1 (collagen type XXVI alpha 1 chain)
- CXCL8 (C-X-C motif chemokine ligand 8)
- CYP1A2 (cytochrome P450 family 1 subfamily A member 2)
- CYP2C9 (cytochrome P450 family 2 subfamily C member 9)
- CYP2D6 (cytochrome P450 family 2 subfamily D member 6 (gene/pseudogene))
- CYP3A4 (cytochrome P450 family 3 subfamily A member 4)
- CYP4F2 (cytochrome P450 family 4 subfamily F member 2)
- DDIT3 (DNA damage inducible transcript 3)
- EDNRA (endothelin receptor type A)
- F13A1 (coagulation factor XIII A chain)
- F2R (coagulation factor II thrombin receptor)
- FAS (Fas cell surface death receptor)
- FCER1G (Fc epsilon receptor Ig)
- FGF2 (fibroblast growth factor 2)
- FSIP1 (fibrous sheath interacting protein 1)
- GC (GC vitamin D binding protein)
- GFAP (glial fibrillary acidic protein)
- GP1BA (glycoprotein Ib platelet subunit alpha)
- GP6 (glycoprotein VI platelet)
- HGF (hepatocyte growth factor)
- HLA-DPB1 (major histocompatibility complex, class II, DP beta 1)
- HLA-DQB1 (major histocompatibility complex, class II, DQ beta 1)
- HLA-DRB1 (major histocompatibility complex, class II, DR beta 1)
- HMGCR (3-hydroxy-3-methylglutaryl-CoA reductase)
- HMOX1 (heme oxygenase 1)
- HNMT (histamine N-methyltransferase)
- HSPA5 (heat shock protein family A (Hsp70) member 5)
- IKBKB (inhibitor of nuclear factor kappa B kinase subunit beta)
- IL1B (interleukin 1 beta)
- IL4 (interleukin 4)
- IRS2 (insulin receptor substrate 2)
- ITGA2 (integrin subunit alpha 2)
- ITGA2B (integrin subunit alpha 2b)
- ITGB3 (integrin subunit beta 3)
- LTC4S (leukotriene C4 synthase)
- MCL1 (MCL1 apoptosis regulator, BCL2 family member)
- ME3 (malic enzyme 3)
- NAT1 (N-acetyltransferase 1)
- NAT2 (N-acetyltransferase 2)
- NFKB1 (nuclear factor kappa B subunit 1)
- NFKB2 (nuclear factor kappa B subunit 2)
- NFKBIA (NFKB inhibitor alpha)
- NOS3 (nitric oxide synthase 3)
- NRG1 (neuregulin 1)
- NTRK1 (neurotrophic receptor tyrosine kinase 1)
- P2RY1 (purinergic receptor P2Y1)
- PEAR1 (platelet endothelial aggregation receptor 1)
- PIK3CA (phosphatidylinositol-4,5-bisphosphate 3-kinase catalytic subunit alpha)
- PLA2G4A (phospholipase A2 group IVA)
- PLCG1 (phospholipase C gamma 1)
- PPARG (peroxisome proliferator activated receptor gamma)
- PRKAA1 (protein kinase AMP-activated catalytic subunit alpha 1)
- PRKAA2 (protein kinase AMP-activated catalytic subunit alpha 2)
- PRKAB1 (protein kinase AMP-activated non-catalytic subunit beta 1)
- PRKAB2 (protein kinase AMP-activated non-catalytic subunit beta 2)
- PRKAG1 (protein kinase AMP-activated non-catalytic subunit gamma 1)
- PRKAG2 (protein kinase AMP-activated non-catalytic subunit gamma 2)
- PRKAG3 (protein kinase AMP-activated non-catalytic subunit gamma 3)
- PTGER2 (prostaglandin E receptor 2)
- PTGER3 (prostaglandin E receptor 3)
- PTGIR (prostaglandin I2 receptor)
- PTGS1 (prostaglandin-endoperoxide synthase 1)
- PTGS2 (prostaglandin-endoperoxide synthase 2)
- PTH (parathyroid hormone)
- RPS6KA3 (ribosomal protein S6 kinase A3)
- SLC30A9 (solute carrier family 30 member 9)
- SLC6A12 (solute carrier family 6 member 12)
- TAPBP (TAP binding protein)
- TBXA2R (thromboxane A2 receptor)
- TBXAS1 (thromboxane A synthase 1)
- TGFB1 (transforming growth factor beta 1)
- THRA (thyroid hormone receptor alpha)
- TLR3 (toll like receptor 3)
- TNFRSF11A (TNF receptor superfamily member 11a)
- TP53 (tumor protein p53)
- TSC1 (TSC complex subunit 1)
- UGT1A6 (UDP glucuronosyltransferase family 1 member A6)
- ZBTB22 (zinc finger and BTB domain containing 22)
